Organism: Mus musculus
Source: Mouse Genome Informatics, Mammalian Phenotype annotations of single-gene genotypes

Genes whose perturbation gives this phenotype (15):
- E2f1 (E2F transcription factor 1): E2f1<tm1Njd>/E2f1<tm1Njd> PMID:8653789
- Gdf11 (growth differentiation factor 11): Gdf11<tm1Sjl>/Gdf11<tm1Sjl> PMID:15548585
- Hes1 (hes family bHLH transcription factor 1): Hes1<tm1Fgu>/Hes1<tm1Fgu> PMID:10615124
- Egfr (epidermal growth factor receptor): Egfr<tm1Rdk>/Egfr<tm1Rdk> PMID:10821760
- Ppt2 (palmitoyl-protein thioesterase 2): Ppt2<tm1Hof>/Ppt2<tm1Hof> PMID:14528005
- Vipr1 (vasoactive intestinal peptide receptor 1): Vipr1<tm1Msod>/Vipr1<tm1Msod> PMID:21697765
- Mmut (methylmalonyl-Coenzyme A mutase): Mmut<tm1Cpv>/Mmut<tm1Cpv> PMID:19088183
- Bhlha15 (basic helix-loop-helix family, member a15): Bhlha15<tm2(Kras)Skz>/Bhlha15<+> PMID:16397237; Bhlha15<tm1Skz>/Bhlha15<tm1Skz> PMID:11696558
- Lepr (leptin receptor): Lepr<db-3J>/Lepr<db-3J> PMID:6993269
- Eif2ak3 (eukaryotic translation initiation factor 2 alpha kinase 3): Eif2ak3<tm1Dron>/Eif2ak3<tm1Dron> PMID:11430819; Eif2ak3<tm1Drc>/Eif2ak3<tm1Drc> PMID:17727724
- Gnptab (N-acetylglucosamine-1-phosphate transferase, alpha and beta subunits): Gnptab<Gt(OST97730)Lex>/Gnptab<Gt(OST97730)Lex> PMID:17962477
- Pkd1 (polycystin 1, transient receptor potential channel interacting): Pkd1<tm1Jzh>/Pkd1<+> PMID:11689485
- Tlr7 (toll-like receptor 7): Tlr7<em2Anu>/Tlr7<em2Anu> PMID:35477763
- Serpinf1 (serine (or cysteine) peptidase inhibitor, clade F, member 1): Serpinf1<tm1Craw>/Serpinf1<tm1Craw> PMID:12740569
- epi (exocrine pancreatic insufficiency): epi/?

Further genes annotated to more specific terms (44):
Agtr2, Aqp12, Atf4, Bicc1, Braf, Ccpg1, Cftr, Cpa1, Cys1, Gcgr, Hnf1b, Ift88, Invs, Isl1, Lpo, Man2b1, Men1, Neurod1, Neurog3, Pbx1, Pdx1, Pgm3, Pkd2, Pkhd1, Prox1,
Prss3b, Pzp2, Rhbdf1, Rph3al, Sc5d, Sec23b, Serpini2, Sirt1, Slc39a5, Slc40a1, Slc5a7, Socs2, Spink1, Sytl1, Thbs1, Tk1, Vamp8, Yipf6, Zfp800

Phenotype: abnormal exocrine pancreas morphology
any structural anomaly of the acinar gland portion of the pancreas that secretes digestive enzymes
Identifier: MP:0005220
Synonyms: abnormal exocrine pancreas
Parent terms: is a abnormal digestive system morphology; is a abnormal pancreas morphology; is a abnormal serous gland morphology
Child terms with annotated genes: exocrine pancreas hyperplasia (1); exocrine pancreas hypoplasia (4); abnormal pancreatic duct morphology (12); abnormal pancreatic acinus morphology (44); exocrine pancreas atrophy (2)
